Organism: Caenorhabditis elegans
Source: Gene Ontology annotations
Aspect: biological process
Evidence codes: IBA biological aspect of ancestor; IEA electronic annotation

Genes annotated directly (1):
- M106.3: involved in, IEA; IBA

Further genes annotated to more specific terms (1):
pges-2

GO term: prostaglandin metabolic process
The chemical reactions and pathways involving prostaglandins, any of a group of biologically active metabolites which contain a cyclopentane ring due to the formation of a bond between two carbons of a fatty acid. They have a wide range of biological activities.
Identifier: GO:0006693
Synonyms: prostaglandin metabolism
Parent terms: is a prostanoid metabolic process
Child terms with annotated genes: prostaglandin biosynthetic process (1)
